Organism: Bos taurus
Source: Gene Ontology annotations
Aspect: biological process
Evidence codes: IBA biological aspect of ancestor; IEA electronic annotation; ISS sequence or structural similarity

Genes annotated directly (4):
- SEH1L (SEH1 like nucleoporin): involved in, ISS
- SEC13 (SEC13 homolog, nuclear pore and COPII coat complex component): involved in, ISS
- UCN2 (urocortin 2): involved in, IBA
- UCN3 (urocortin 3): involved in, IBA

Genes annotated directly: involved in, IEA (12):
RPTOR, PPARD, CREBBP, WDR24, EIF4G1, MTOR, GAS6, LAMTOR4, LAMTOR2, WDR59, EP300, MIOS

Further genes annotated to more specific terms (113):
NPRL2 STK26 RRAGC LARS1 BMPR2 TBC1D7 A0AAF6ZDH4 GABARAP RPS6KB1 ATF4 BECN2 PSENEN FLCN RRP8 SESN3 NPRL3 INHBB FOXO1 TTC5 XBP1 WDR45B KPTN NCOA3 DEPDC5 NCOA1
EIF2S1 OGT CDON KAT2B ATG7 MCU KICS2 SAR1A NUPR2 CASTOR1 PDK2 CDKN2B WIPI2 KAT5 FOLR1 CLEC16A SREBF2 PAK3 PAK1 PLIN2 MTMR3 PRKAG3 PRKAG2 AXIN1 ELAPOR1
LOC539009 BECN1 EIF2AK2 NFE2L2 RIPOR1 LOC507930 NUAK2 WDR45 PMAIP1 RRAGB GABARAPL2 SIRT1 SREBF1 CDKN1A ATG14 ATG5 RNF167 ALB YWHAZ TFEB STK24 SAR1B VDR MAP1LC3A CYP27B1
CARTPT KRT20 PLD1 IMPACT LRRK2 JMY PLIN3 SAMTOR FOXO3 EIF2AK4 TULP3 GABARAPL1 EIF2AK3 PRKD1 SUV39H1 POSTN GBA1 MAP1LC3B ASNS HNRNPA1 RRAGD MLXIPL ATF2 SESN2 ITFG2
PAK2 PRKAG1 RRAGA STK11 BHLHA15 PAK5 MAPK3 RNF152 MAT2A TSC2 PICK1 ZC3H12A HSPA5

GO term: cellular response to nutrient levels
Any process that results in a change in state or activity of a cell (in terms of movement, secretion, enzyme production, gene expression, etc.) as a result of a stimulus reflecting the presence, absence, or concentration of nutrients.
Identifier: GO:0031669
Parent terms: is a response to nutrient levels; is a cellular response to stimulus
Child terms with annotated genes: cellular response to starvation (104); cellular response to nutrient (18); cellular response to nitrogen levels (9)
